Organism: Caenorhabditis elegans
Source: Alliance of Genome Resources curated wild-type expression

Genes expressed here (3):
- psa-3 (Transcriptional coregulator psa-3): (Nematoda Life Stage, in situ reporter) PMID:16824957
- mcm-4 (DNA replication licensing factor mcm-4): (Nematoda Life Stage, immunohistochemistry) PMID:21146520
- lin-17 (Frizzled-4): (Nematoda Life Stage, in situ reporter) PMID:16631156

Structure: TR.ap
cell, which is the posterior descendent of TR.a.
Identifier: WBbt:0007014
Parent terms: is a post-embryonic cell
